Phenotype: Metopic suture patent to nasal root
Species: Homo sapiens
Database: Human Phenotype Ontology gene annotations
Description: The frontal suture divides the two halves of the frontal bone in infants and usually fuses by the age of six years. The suture runs from the bregma (the point on the skull at which the coronal suture is intersected perpendicularly by the sagittal suture) to the nasion or nasal root. This term applies if the suture is widely patent from bregma to nasal root.
Identifier: HP:0005495
Parent terms: is a Abnormality of the metopic suture

Genes with this phenotype in their diseases (1):
- SETBP1 (SET binding protein 1): Schinzel-Giedion midface retraction syndrome (OMIM:269150)
